HPO Gene-Disease Associations
Organism: Homo sapiens
Source: Harmonizome
Phenotype-causing gene mutations of human phenotypes from disease knowledgebases

CYP7B1, HSD3B7, RFX6 (acholic stools; Clay colored stools lacking bile pigment. (Human Phenotype Ontology, HP_0011985))
PEPD (urinary bladder inflammation; Inflammation of the urinary bladder. (Human Phenotype Ontology, HP_0100577))
ADAMTS2, AMELX, BRAF, MMP20, SACK1H, SOBP (open bite; Visible space between the dental arches in occlusion. (Human Phenotype Ontology, HP_0010807))
FGFR2, MEGF8, TWIST1 (oxycephaly; Oxycephaly (from Greek oxus, sharp, and kephalos, head) refers to a conical or pointed shape of the skull. (Human Phenotype Ontology, HP_0000263))
LRAT, MAPT, NOL3, SACS (falls)
LRP5, SHH (torus palatinus; A bony protrusion present on the midline of the hard palate. (Human Phenotype Ontology, HP_0100789))
AP2S1, CASR, CLCNKB, GNA11, KCNJ10, SLC12A3 (hypocalciuria; An abnormally decreased calcium concentration in the urine (FMA:12274). (Human Phenotype Ontology, HP_0003127))
FGFR1, HCCS, HOXA13, MAP3K1, POR, PTDSS1 (chordee; Ventral, lateral, or ventrolateral bowing of the shaft and glans penis of more than 30 degrees. (Human Phenotype Ontology, HP_0000041))
AGA, CTSK, FLNA, FLNB, RUNX2 (spondylolysis; A bone structure disease that involves a defect located_in lumbar vertebral column. (Human Disease Ontology, DOID_2300))
ABCG5, ABCG8, GP1BA, RHAG, SLC4A1, STOM (stomatocytosis; The presence of erythrocytes with a mouth-shaped (stoma) area of central pallor on peripheral blood smear. (Human Phenotype Ontology, HP_0004446))
ATP7A, EZH2, FLNA, GPC6 (limited knee extension)
TWNK, POLG (epilepsia partialis continua; A form of partial status epilepticus with simple motor manifestations that are maintained for over one hour, with clonic activity restricted to one body part and recurring at fairly regular intervals. (Human Phenotype Ontology, HP_0012847))
AVPR2, BSND, CLCNKA, CLCNKB (hypernatriuria; An increased concentration of sodium(1+) in the urine. (Human Phenotype Ontology, HP_0012605))
UBR1 (anasarca; An extreme form of generalized edema with widespread and massive edema due to effusion of fluid into the extracellular space. (Human Phenotype Ontology, HP_0012050))
OPN1LW (protanomaly; A type of anomalous trichromacy associated with defective long-wavelength-sensitive (L) cones, causing the sensitivity spectrum to be shifted toward medium wavelengths. This leads to difficulties especially in distinguishing red and green. (Human Phenotype Ontology, HP_0200018))
TSHR (hyperemesis gravidarum; Excessive vomiting in early pregnancy, leading to the loss of 5% or more of body weight. (Human Phenotype Ontology, HP_0012188))
OCRL (hypoammonemia; A decreased concentration of ammonia in the blood. (Human Phenotype Ontology, HP_0100493))
ANK1, EPB42, SLC4A1, SPTA1, SPTB (spherocytosis; The presence of erythrocytes that are sphere-shaped. (Human Phenotype Ontology, HP_0004444))
AAAS, GLI3, NR0B1, PCSK1 (hypocortisolemia; A reduced concentration of cortisol in the blood. (Human Phenotype Ontology, HP_0008220))
FGFR2 (acrobrachycephaly; An abnormality of head shape characterized by the presence of a short, wide head as well as a pointy or conical form of the top of the head owing to premature closure of the coronal and lambdoid sutures. (Human Phenotype Ontology, HP_0004487))
AASS (histidinuria; A histidine metabolism disease that involves a deficiency of the enzyme histidase. (Human Disease Ontology, DOID_0060168))
EIF4A3 (cleft mandible; Midline deficiency of the mandible and some or all overlying tissues. (Human Phenotype Ontology, HP_0010752))
SCNN1A, SCNN1B, SCNN1G (pseudohypoaldosteronism)
CHUK (anotia; Complete absence of any auricular structures. (Human Phenotype Ontology, HP_0009892))
PSEN1, PSENEN (perifolliculitis; Inflammation surrounding hair follicles. (Human Phenotype Ontology, HP_0012322))
PSAT1 (hyposerinemia; Reduced concentration of serine in the blood. (Human Phenotype Ontology, HP_0012279))
GDF5, NPR2 (acromesomelia; Small hands and feet. (Human Phenotype Ontology, HP_0003086))
MEN1, PIEZO2 (zollinger-ellison syndrome; A syndrome that is haracterized by the development of a one or more tumors (gastrinoma) in the pancreas, duodenum, or both that secrete excessive levels of gastrin, a hormone that stimulates production of acid by the stomach. (Human Disease Ontology, DOID_0050782))
ATP2A2 (acrokeratosis; Overgrowth of the stratum corneum characterized by nodular configurations of the backs of the toes and fingers. (Human Phenotype Ontology, HP_0200016))
COL4A3, COL4A4, COL4A5, LAMB2 (lenticonus; A conical projection of the anterior or posterior surface of the lens, occurring as a developmental anomaly. (Human Phenotype Ontology, HP_0001142))
